Transcription factor: ZNF414 (zinc finger protein 414)
Species: Homo sapiens
Database: ChEA3 tissue library, innate immunity
Content: genes co-expressed with the factor in samples of this tissue

Co-expressed genes (300):
CIAO3, A1BG, PHYHD1, ZNF526, MED19, SNRNP35, CCDC159, RABEP2, SPACA6, PATE2, FAAP20, CTC-479C5.12, SF3A2, REX1BD, TMEM184A, CCS, MOBP, BORCS8, PNKP, FYB2, PTCD1, NDOR1, CRYBB2P1, TTC34, ZNF580,
BTBD7P1, RP11-10O17.1, MMP24OS, PUS1, UBALD2, AP4S1, R3HDM4, RP9, DPM2, BICRA, FASTK, ARFRP1, ILKAP, TPTE2P2, ASPSCR1, CATIP, ZNF579, SETD6, CYP17A1, UPK3BL1, GFER, LPIN3, ANXA13, SIRT6, DFFB,
CCDC137, WASH2P, LTO1, PSPN, OPA3, NUDT1, ESS2, CTCFL, POLL, ATP5F1D, RP11-153I24.5, ALKBH4, NR6A1, RP11-308D16.2, SMIM31, GVQW1, C1orf167, ZNF444, SNX22, LRWD1, PLIN5, KCNJ14, SPPL2B, YIPF2, ZNF774,
WDR13, ZSWIM1, MRPL28, MIXL1, COMMD4, MSANTD1, MRLN, HYKK, PANO1, CYP4F3, LDHAL6CP, TPGS1, WASH3P, WASH6P, KIAA2012, MRPL4, SLC39A4, TRMT10B, RP11-586D19.1, CTD-2206N4.4, RP11-617J18.1, OR7D2, CFAP410, RHBG, RAX2,
MZT2B, DPP7, FBXL15, FFAR1, XAB2, ANAPC15, NICOL1, PRR22, NPAP1, NOC4L, BCL2L15, PAM16, MED18, SLC28A2, SLC1A6, RHBDL2, DPY19L2P2, PROX2, FBXW12, CCDC124, RDH13, SLCO1A2, RASSF6, IQANK1, RP3-499B10.3,
MAGEA10, SEC14L6, NEIL1, FAAP24, IYD, RBM42, POLR2E, LRRC74B, MRPL52, SAP25, DNAJC30, OPRD1, PRR23C, OR51E2, SHARPIN, ATG10, ZNF787, GTF2IP13, GPN2, MRPL38, UQCC3, EEF1D, MRPS17P1, TMUB1, WASHC1,
MMACHC, TM4SF20, SERPINA10, IARS2P1, SPDYE2B, NFKBIB, SCAND1, AAMDC, IL20RB, AC006011.4, MYH7B, TMEM160, LY6G5B, RAB4B, SNAPC2, NOG, TPH2, CHMP6, NDUFA3, MVB12A, RGR, WASH7P, KXD1, GSTZ1, C1orf159,
PAK4, RPS2P45, SLC2A4, ZRSR2, TSSC4, CTD-2192J16.22, NUDT2, PPP2R2D, RPL28, CLEC3A, PRPF31, EIF2B4, TRIM11, SNRPA, PPP1R35, UBTFL9, TMEM40, TMEM134, KIR3DX1, PRR14, SPDYE1, COA8, COPE, AC008686.1, CTRC,
POLD4, TMEM191C, SLC36A2, RNF126, CLASRP, TECR, KRTCAP2, SCLY, CNTD1, IRF3, RHOT2, TIMM17B, TEN1-CDK3, RP5-1063M23.3, WDR90, SMG9, RP11-333E13.4, CAPS, PABPC1P11, SLC52A3, ATP5MGL, LRRC8E, URM1, USE1, ARAF,
CPN2, SFTPB, CYP27C1, RP5-961K14.2, ADRM1, LENG1, POLR2J, GPR37L1, CTD-2583A14.11, PDZD7, HSPBP1, WDR83, HMGB1P8, RP11-435I10.4, FUT2BP, PTRH1, D2HGDH, AP5Z1, LSM7, ATG4B, INTS11, UBALD1, ZNF784, ZFPL1, CTU1,
C6orf141, NADSYN1, TXNRD2, APBA3, RP11-134F2.8, ZNF865, STRC, BANK1, UBA52, C19orf25, WDR62, STOML1, XKR9, RAB11B, ACSM2B, CCDC61, MRPS25, LINC02898, JMJD8, RDH16, REXO1, KAT5, MRPL23, MTG2, TRIR,
C1orf35, LGSN, ADGRF1, NSUN5P2, PEX11G, MTCYBP6, IGFL4, LECT2, CFAP221, DHRS4L2, RP5-1000K24.2, TTC16, MPST, HSFY5P, FKBP2, BRICD5, CTD-2026D20.3, USP29, PPAN, FAM90A24, INAFM1, HSD17B7P2, OR4C7P, ATP6V1G1P7, JOSD2
